microRNA set: NONHSAG015594
Species: Homo sapiens
Database: miEAA, NPInter mature

microRNAs (4):
- hsa-miR-145-3p
- hsa-miR-5195-3p
- hsa-miR-141-3p
- hsa-miR-155-3p
